Organism: Homo sapiens
Source: miEAA, SM2miR mature

microRNAs (1):
- hsa-miR-218-5p

microRNA set: Andrographolide
